Organism: Homo sapiens
Source: Harmonizome
curated annotations of genes with molecular functions

asparaginase activity: ASPG, ASRGL1
  Catalysis of the reaction: L-asparagine + H2O = L-aspartate + NH3. (Gene Ontology, GO_0004067)
lncRNA binding: BRD3, CSDE1, DNMT3A, PCBP2, RBM33, STAT3
ceramide 1-phosphate binding: CERT1, CPTP, GLTP, GLTPD2, PLA2G4A, PLEKHA8
  Interacting selectively and non-covalently with ceramide 1-phosphate. (Gene Ontology, GO_1902387)
leucine-tRNA ligase activity: LARS1, LARS2
  Catalysis of the reaction: L-leucine + ATP + tRNA(Leu) = AMP + diphosphate + 2 H(+) + Leu-tRNA(Leu). (Gene Ontology, GO_0004823)
ganglioside GM1 binding: EPDR1, RTN4R, SFTPA2
acid-ammonia (or amide) ligase activity: DPH6
  Catalysis of the ligation of an acid to ammonia (NH3) or an amide via a carbon-nitrogen bond, with the concomitant hydrolysis of the diphosphate bond in ATP or a similar triphosphate. (Gene Ontology, GO_0016880)
neuropeptide Y receptor activity: NPY1R, NPY2R, NPY4R2, NPY5R
  Combining with neuropeptide Y to initiate a change in cell activity. (Gene Ontology, GO_0004983)
triacyl lipopeptide binding: TLR2
  Interacting selectively and non-covalently with a lipopeptide containing a nonprotein moiety consisting of three acyl groups. (Gene Ontology, GO_0042497)
para-aminobenzoyl-glutamate hydrolase activity: PM20D2
ceramide phosphoethanolamine synthase activity: SGMS1
1-phosphatidylinositol-4,5-bisphosphate 3-kinase activity: IPMK, PIK3C2A, PIK3CA, PIK3CB, PIK3CG, PIK3R6
SUMO-ubiquitin ligase activity: TRIM60
neuromedin U receptor activity: NMUR1, NMUR2
  Combining with neuromedin U to initiate a change in cell activity. (Gene Ontology, GO_0001607)
4-hydroxy-3-methoxy-5-polyprenylbenzoate decarboxylase activity: COQ4
NAD+-protein-lysine ADP-ribosyltransferase activity: PARP16, PARP3
melanocyte-stimulating hormone receptor activity: MC1R, MC3R, MC4R
  Combining with melanocyte-stimulating hormone to initiate a change in cell activity. (Gene Ontology, GO_0004980)
guanosine-3',5'-bis(diphosphate) 3'-diphosphatase activity: HDDC3
  Catalysis of the reaction: guanosine 3',5'-bis(diphosphate) + H2O = guanosine 5'-diphosphate + diphosphate. (Gene Ontology, GO_0008893)
lysophospholipid:sodium symporter activity: MFSD2A
linear polyubiquitin binding: IKBKG, MAP3K7, RNF31
  Interacting selectively and non-covalently with a linear polymer of ubiquitin. Linear ubiquitin polymers are formed by linking the amino-terminal methionine (M1) of one ubiquitin molecule to the carboxy-terminal glycine (G76) of the next. (Gene Ontology, GO_1990450)
FAD-dependent H3K4me/H3K4me3 demethylase activity: KDM1A, KDM1B
deoxynucleoside kinase activity: DCK, DGUOK, TK1, TK2
  Catalysis of the reaction: ATP + 2'-deoxynucleoside = ADP + 2'-deoxynucleoside 5'-phosphate. (Gene Ontology, GO_0019136)
branched-chain-amino-acid transaminase activity: BCAT1, BCAT2
  Catalysis of the reaction: a branched-chain amino acid + 2-oxoglutarate = L-glutamate + a 2-oxocarboxylate derived from the branched-chain amino acid. (Gene Ontology, GO_0004084)
diolein transacylation activity: PNPLA2, PNPLA3, PNPLA4
  Catalysis of the reaction: diolein + mono-olein = triolein + glycerol. Mono-olein, also known as mono-oleoylglycerol, is the monoglyceride formed from oleic acid, 9-octodecenoic acid; diolein is also known as dioleoylglycerol, and triolein as trioleoylglycerol and olein. (Gene Ontology, GO_0051265)
P2Y1 nucleotide receptor binding: LLGL1
  Interacting selectively and non-covalently with a P2Y1 nucleotide receptor. (Gene Ontology, GO_0031812)
alkylglycerone-phosphate synthase activity: AGPS
  Catalysis of the reaction: 1-acyl-glycerone 3-phosphate + a long-chain alcohol = 1-alkyl-glycerone 3-phosphate + a long-chain acid anion. (Gene Ontology, GO_0008609)
5-hydroxymethyl-dUMP N-hydrolase activity: DCTD, DNPH1
gastrin receptor activity: CCKBR
  Combining with gastrin and transmitting the signal across the membrane by activating an associated G-protein to initiate a change in cell activity. (Gene Ontology, GO_0015054)
amidine-lyase activity: ADSL, ASL, CHAC1, CHAC2, GGACT, GGCT
  Catalysis of the release of amides or amidines by the cleavage of a carbon-nitrogen bond or the reverse reaction with an amide or amidine as a substrate. (Gene Ontology, GO_0016842)
steroid 7-alpha-hydroxylase activity: CYP39A1, CYP7A1, CYP7B1
  Catalysis of the reaction: a steroid + donor-H2 + O2 = 7-alpha-hydroxysteroid + H2O. (Gene Ontology, GO_0008387)
calmodulin-dependent protein phosphatase activity: PPM1A, PPM1F, PPP3CA, PPP3CB, PPP3CC
  Catalysis of the reaction: protein serine/threonine phosphate + H2O = protein serine/threonine + phosphate, dependent on the presence of calcium-bound calmodulin. (Gene Ontology, GO_0033192)

Collection: GO Molecular Function Annotations 2025
